EFCAB3 (Homo sapiens): relations recorded in curated interaction databases

EFCAB3 interacts with CBY2 (IntAct/BioGRID) [PMID 32296183]; EGFR (BioGRID) [PMID 28065597]; GPRASP2 (IntAct/BioGRID) [PMID 32296183]; HPRT1 (IntAct/BioGRID) [PMID 32296183]; KRT34 (IntAct/BioGRID) [PMID 32296183]; KRT35 (IntAct/BioGRID) [PMID 32296183]; OXER1 (IntAct/BioGRID) [PMID 32296183]; SPECC1L (IntAct/BioGRID) [PMID 32296183]; TTC23 (IntAct/BioGRID) [PMID 32296183]; WWP2 (IntAct/BioGRID) [PMID 32296183].